Organism: Danio rerio
Source: Gene Ontology annotations
Aspect: biological process
Evidence codes: ISS sequence or structural similarity

Genes annotated directly (1):
- apela (apelin receptor early endogenous ligand): involved in, ISS

GO term: positive regulation of trophoblast cell migration
Any process that activates or increases the frequency, rate or extent of trophoblast cell migration.
Identifier: GO:1901165
Synonyms: up regulation of trophoblast cell migration; up-regulation of trophoblast cell migration; upregulation of trophoblast cell migration
Parent terms: is a positive regulation of cell migration; is a positive regulation of developmental process; is a positive regulation of multicellular organismal process; is a regulation of trophoblast cell migration; is a positive regulation of reproductive process
Regulates: positively regulates trophoblast cell migration
